CDC20
Homo sapiens, Harmonizome dataset MSigDB Cancer Gene Co-expression Modules

cell division cycle 20. CDC20 appears to act as a regulatory protein interacting with several other proteins at multiple points in the cell cycle. It is required for two microtubule-dependent processes, nuclear movement prior to anaphase and chromosome separation. [provided by RefSeq, Jul 2008] (NCBI Entrez Gene Database, 991)

Link: http://www.broadinstitute.org/gsea/msigdb/cards/GNF2_CDC20
Set type: co-expressed gene
Association: gene-gene associations by co-expression of genes across collections of microarray samples
Measurement: gene expression by microarray or RNA-seq

Genes (56):
CKS1B PLK4 MELK UBE2S KIF20A BUB1B KIF2C GMNN TOP2A KIF18B UBE2C CDCA3 SMC2 MCM2 CENPF RRM1 RACGAP1 PTTG1 CCNA2 ZWINT TTK SHCBP1 FOXM1 SMC4 HMMR
ESPL1 RRM2 CENPE PRC1 AURKB TYMS CDCA8 MKI67 TPX2 RAN PLK1 BIRC5 DLGAP5 NCAPH MCM4 BUB1 NSD2 CKS2 CDK1 KIF4A CDC20 CCNB2 KIF11 MT1JP AURKA
NUSAP1 H2AX NDC80 ASPM PCNA SPAG5
